# broad specificity neutral L-amino acid:basic L-amino acid antiporter activity

Organism: Bos taurus
Source: Gene Ontology annotations
Aspect: molecular function
Evidence codes: IEA electronic annotation

Enables the transfer of a solute or solutes from one side of a membrane to the other according to the reaction: basic L-amino acid(in) + neutral L-amino acid(out) = basic L-amino acid(in) + neutral L-amino acid(out).

Genes annotated directly (1):
- SLC7A9 (solute carrier family 7 member 9): enables, IEA

Identifier: GO:0180009
Synonyms: neutral L-amino acid:cationic L-amino acid antiporter activity; neutral L-amino acid:dibasic L-amino acid antiporter activity; neutral L-amino acid:positively-charged polar L-amino acid antiporter activity
Parent terms: is a basic amino acid transmembrane transporter activity; is a neutral L-amino acid transmembrane transporter activity; is a antiporter activity
